PDX1 (pancreatic and duodenal homeobox 1)
Homo sapiens, ChEA3 tissue library, breast

Content: genes co-expressed with the factor in samples of this tissue

Co-expressed genes (300):
GS1-388B5.5, TBC1D3P6, RP11-359P18.8, VGLL2, OR2W5, POU5F1P2, RP11-64C12.9, DNAJC19P2, GEMIN2P1, TRMT112P7, DUX4L12, PIK3R5, OR9G9, ASCL5, EEF1DP8, RP11-357G3.1, IPPKP1, RP11-31H15.2, RFKP1, CSTP1, AHCYP4, RP11-85L21.5, AP000457.2, SLC47A1P1, RP11-368M16.5,
OR1L8, OR6C3, PRLHR, SPATA3, AC092568.1, COX11P1, AP000350.7, KRTAP23-1, RP11-453D16.1, H2ACP1, RP11-260A9.1, ZFYVE9P2, SRIP1, RP11-468E2.6, OR13C6P, SNX18P27, ABT1P1, RP11-5P18.11, RP11-34H11.3, LRRC14, MARK2P14, RP5-1025A1.2, RP11-314A15.2, IGHVII-31-1, HAND1,
RPS12P27, CRIPTOP7, OR7G1, CEACAMP3, UBA52P5, AZIN2, CCKAR, IGHVII-30-1, OR10G3, UBQLN4P1, THAP7, RP11-261B23.1, CDK2AP2P2, IGLV3-30, RP11-332G1.1, OR1M4P, NPFF, MTCO2P24, CTD-2509G16.1, FMO8P, OR5M12P, PAWRP1, MTND1P26, GJD3, CHCHD2P8,
SAPCD2P2, ITGB7, RP11-59K5.1, RP11-793H13.10, TMEM247, H2AZP1, RP4-657M3.2, RP11-218C23.1, GS1-388B5.4, GGN, SALL4P5, AC006499.3, EEF1GP7, OR2G6, TRBVB, TREHP1, TNP1, RP11-379K17.2, IGLCOR22-2, SPHKAP, RP11-326L9.2, OR2G2, REG3A, KLHL18, RP11-467D10.2,
OR2S1P, RP11-876N24.1, RP11-438F14.10, SPMIP10, RPS2P28, RP11-73M18.11, PCDHA2, RP5-879K22.1, Z84721.4, HCRTR1, BUB1B-PAK6, WI2-2334D6.1, MYBBP1A, RP11-340I6.4, RP11-812E19.5, MAF, SLC22A2, CH17-248H7.3, DUX4, RSPO3, HTR6, RP11-123G9.1, RP1-31B8.1, KLK1, FRMD1,
MTCO1P51, CDRT15P1, IFNWP2, ENTR1P2, MYH7, NIPA2P5, PEX16, CCR9, ANKRD54P1, RP11-670N15.2, RP11-74M13.6, SMARCD1, RPL7P43, DND1P1, CROCCP1, SPATA31D2P, RP11-467H10.1, SLC35G4, RP11-677O4.4, ANHX, CAPNS1P1, CIMAP2, RP11-368M16.9, OR2W4P, ATP6V1G1P3,
ITLN2, CTF1, LL0XNC01-116E7.1, AC104389.32, ZDHHC19, GLULP6, FAM182B, OR8J3, RPL7AP65, SLC6A21P, GUCY2F, TUBA3GP, PCDHA12, RP11-259G18.1, RP11-613F7.1, AC018641.7, RHBDL3, HIRAP1, CHRNA6, DAZAP2P1, CAP1P2, CTBP2P6, RP5-1119A7.11, RP11-3M1.3, RP5-1121H13.1,
RBM17P2, BTG1P1, VDAC2P3, BCRP4, MAST4, MUL1, POM121L14P, OGFOD2, RP11-12A20.7, RP3-407E4.4, RP11-764I5.1, HMGN2P35, NIFKP9, PCDHA9, DRC2, OR4G1P, THRAP3P1, RP1-172N19.4, IFT70A, MTND4P1, SAPCD2P4, AC005014.5, AC004069.1, SGCZ, CCL3P1,
CHCHD2P4, C5orf52, RP11-536C10.12, RP11-93I21.2, PCDHA8, NUP210P2, ELFN1, RPL35AP19, NPM1P2, CLEC4M, RP11-958J22.2, RP1-28C20.1, IQCF5, GRID2, NAGPA, LCE1E, TNIP2, RP1-137F1.3, STX1B, RP11-123N4.4, PRDM12, RP11-22N12.2, NMRK2, RP5-837I24.1, TRIM15,
RP11-385N17.3, LL0XNC01-221F2.2, CENPUP1, GRIN3A, GPR79P, RP11-96J15.1, KATNBL1P1, RP11-471N19.1, MTCO2P33, RP11-85D18.1, TCEA1P3, FAM90A20, SLC35E1P1, GPS2P2, MYNN, KCNIP3, RP11-286N22.8, ZNF513, DUSP2, TMCO5B, AC027612.4, LA16C-60G3.7, GPR137C, SYNE3, RP11-613H2.1,
SCMH1, SLC45A1, MTND2P4, LUC7L, TOB2, TMEM202, RP11-100G15.7, THEMIS3P, IGLV3-32, AP001258.5, SMAD7, OR5C1, CTD-2192J16.20, RP11-294C11.5, AC092646.1, ANKRD30BP3, KLHL22, ZNF585A, SNRPCP11, PABPN1L, RP11-449I17.9, YJU2, PRLH, CH507-236L23.2, CH507-338C24.2,
DUX4L25, OTOP1, KLHDC8A, RP11-30M20.1, RPL5P33, LL0YNC03-29C1.1, IGKV1OR2-1, H2BC14, RP11-367O10.1, JMJD7, LPAR2, RTL4, PRKAG3, GORAB, MACROD2, S1PR5, PMPCAP1, NKX1-2, RP11-536C10.11, CLCN1, THAP4, NHLH1, CD1B, RAB19, RP11-146E23.2
